Structure: small field neuron
Species: Drosophila melanogaster
Database: Alliance of Genome Resources curated wild-type expression
Description: An interneuron whose arborization fields are small.
Identifier: FBbt:00003633
Parent terms: is a interneuron
Child terms with annotated genes: small field neuron of the central complex (7)

Genes expressed here (1):
- smid (smallminded): (pharate adult stage P14, in situ reporter) PMID:10512977; (pharate adult stage P12(ii), in situ reporter) PMID:10512977; 15 more

Further genes annotated to more specific terms (6):
- ple (pale)
- ed (echinoid)
- Ald1 (Aldolase 1)
- VGlut (Vesicular glutamate transporter)
- ChAT (Choline acetyltransferase)
- PlexB (Plexin B)
